sterol 14-demethylase activity
Bos taurus, Gene Ontology annotations

Catalysis of the reaction: a 14alpha-methyl steroid + 3 O2 + 3 reduced [NADPH-hemoprotein reductase] = a delta14 steroid + formate + 4 H+ + 4 H2O + 3 oxidized [NADPH-hemoprotein reductase].

Identifier: GO:0008398
Parent terms: is a oxidoreductase activity, acting on paired donors, with incorporation or reduction of molecular oxygen, reduced flavin or flavoprotein as one donor, and incorporation of one atom of oxygen; is a demethylase activity
Aspect: molecular function
Evidence codes: IEA electronic annotation; ISS sequence or structural similarity

Genes annotated directly (1):
- CYP51A1 (cytochrome P450 family 51 subfamily A member 1): enables, IEA; ISS
